growth-&-development
Homo sapiens, Harmonizome dataset Phosphosite Textmining Biological Term Annotations

Set type: biological term
Association: protein-biological term associations by occurrence of biological term in abstracts of publications describing phosphosite on protein
Measurement: association by text-mining

Genes (109):
- SMAD2 (SMAD family member 2)
- FOXO1 (forkhead box O1)
- AR (androgen receptor)
- DAB1 (DAB adaptor protein 1)
- AURKB (aurora kinase B)
- RPS6 (ribosomal protein S6)
- PPP2CA (protein phosphatase 2 catalytic subunit alpha)
- NPM1 (nucleophosmin 1)
- STAT5A (signal transducer and activator of transcription 5A)
- AKT2 (AKT serine/threonine kinase 2)
- DYNLT1 (dynein light chain Tctex-type 1)
- EEF2 (eukaryotic translation elongation factor 2)
- AKT1 (AKT serine/threonine kinase 1)
- ERBB2 (erb-b2 receptor tyrosine kinase 2)
- SLC25A4 (solute carrier family 25 member 4)
- STMN1 (stathmin 1)
- NEUROD1 (neuronal differentiation 1)
- SNAP25 (synaptosome associated protein 25)
- MAPK3 (mitogen-activated protein kinase 3)
- EIF4E (eukaryotic translation initiation factor 4E)
- ATM (ATM serine/threonine kinase)
- CYSLTR1 (cysteinyl leukotriene receptor 1)
- RB1 (RB transcriptional corepressor 1)
- GRIN2A (glutamate ionotropic receptor NMDA type subunit 2A)
- GABPA (GA binding protein transcription factor subunit alpha)
- MAP2K1 (mitogen-activated protein kinase kinase 1)
- DUSP29 (dual specificity phosphatase 29)
- STAT1 (signal transducer and activator of transcription 1)
- MARCKS (myristoylated alanine rich protein kinase C substrate)
- PRL (prolactin)
- RPH3A (rabphilin 3A)
- NDE1 (nudE neurodevelopment protein 1)
- CREB1 (cAMP responsive element binding protein 1)
- LCK (LCK proto-oncogene, Src family tyrosine kinase)
- BAD (BCL2 associated agonist of cell death)
- PRKAA1 (protein kinase AMP-activated catalytic subunit alpha 1)
- DCLRE1C (DNA cross-link repair 1C)
- MYL12B (myosin light chain 12B)
- KDR (kinase insert domain receptor)
- ESR1 (estrogen receptor 1)
- H3C1 (H3 clustered histone 1)
- SLC12A3 (solute carrier family 12 member 3)
- PCNA (proliferating cell nuclear antigen)
- SNCA (synuclein alpha)
- CDC25B (cell division cycle 25B)
- MECP2 (methyl-CpG binding protein 2)
- MITF (melanocyte inducing transcription factor)
- DNER (delta/notch like EGF repeat containing)
- BRCA1 (BRCA1 DNA repair associated)
- HSPB1 (heat shock protein family B (small) member 1)
- FLNA (filamin A)
- CDC25C (cell division cycle 25C)
- PDX1 (pancreatic and duodenal homeobox 1)
- SRC (SRC proto-oncogene, non-receptor tyrosine kinase)
- DPYSL2 (dihydropyrimidinase like 2)
- TEK (TEK receptor tyrosine kinase)
- PTK2 (protein tyrosine kinase 2)
- S100A11 (S100 calcium binding protein A11)
- FMR1 (fragile X messenger ribonucleoprotein 1)
- CRYAA (crystallin alpha A)
- OPTN (optineurin)
- POLR2A (RNA polymerase II subunit A)
- NBN (nibrin)
- CAMK2B (calcium/calmodulin dependent protein kinase II beta)
- RET (ret proto-oncogene)
- EGFR (epidermal growth factor receptor)
- IRF3 (interferon regulatory factor 3)
- FBXO43 (F-box protein 43)
- PXN (paxillin)
- MAPK1 (mitogen-activated protein kinase 1)
- MPZ (myelin protein zero)
- CRMP1 (collapsin response mediator protein 1)
- EPHA4 (EPH receptor A4)
- MAPK14 (mitogen-activated protein kinase 14)
- MVB12A (multivesicular body subunit 12A)
- CCDC88A (coiled-coil and HOOK domain protein 88A)
- ITGA4 (integrin subunit alpha 4)
- GJA1 (gap junction protein alpha 1)
- PPP1R12A (protein phosphatase 1 regulatory subunit 12A)
- AXIN1 (axin 1)
- CTNNB1 (catenin beta 1)
- SSB (small RNA binding exonuclease protection factor La)
- CDH5 (cadherin 5)
- INCA1 (inhibitor of CDK, cyclin A1 interacting protein 1)
- CHEK1 (checkpoint kinase 1)
- SYK (spleen associated tyrosine kinase)
- CEACAM1 (CEA cell adhesion molecule 1)
- PDGFRA (platelet derived growth factor receptor alpha)
- DCX (doublecortin)
- GSK3B (glycogen synthase kinase 3 beta)
- GRIA1 (glutamate ionotropic receptor AMPA type subunit 1)
- PRKAA2 (protein kinase AMP-activated catalytic subunit alpha 2)
- EZR (ezrin)
- CDK1 (cyclin dependent kinase 1)
- PAX3 (paired box 3)
- L1CAM (L1 cell adhesion molecule)
- FSCN1 (fascin actin-bundling protein 1)
- MAPT (microtubule associated protein tau)
- APP (amyloid beta precursor protein)
- MTOR (mechanistic target of rapamycin kinase)
- PRKCG (protein kinase C gamma)
- SMAD1 (SMAD family member 1)
- TP53 (tumor protein p53)
- RPS6KB1 (ribosomal protein S6 kinase B1)
- CAMK2A (calcium/calmodulin dependent protein kinase II alpha)
- STMN2 (stathmin 2)
- PLCG1 (phospholipase C gamma 1)
- NGEF (neuronal guanine nucleotide exchange factor)
- H3-3B (H3.3 histone B)
